Organism: Homo sapiens
Source: GeneSigDB
Tissue: Leukemia
Study organism: Human
Platform: affy_U133A
Source paper: PMID 17760805, SuppTableS2b1

Genes (88):
- ABCC4 (ATP binding cassette subfamily C member 4 (PEL blood group))
- ALDH1A1 (aldehyde dehydrogenase 1 family member A1)
- ANKRD27 (ankyrin repeat domain 27)
- ANXA1 (annexin A1)
- ASAH1 (N-acylsphingosine amidohydrolase 1)
- BAG2 (BAG cochaperone 2)
- BEX3 (brain expressed X-linked 3)
- CASP6 (caspase 6)
- CD302 (CD302 molecule)
- CPA3 (carboxypeptidase A3)
- CRYGD (crystallin gamma D)
- CSF2RB (colony stimulating factor 2 receptor subunit beta)
- CST3 (cystatin C)
- CTSA (cathepsin A)
- CTSC (cathepsin C)
- CTSW (cathepsin W)
- CYB5R4 (cytochrome b5 reductase 4)
- DENND10 (DENN domain containing 10)
- DEPTOR (DEP domain containing MTOR interacting protein)
- DLEU1 (deleted in lymphocytic leukemia 1)
- DST (dystonin)
- EIF3L (eukaryotic translation initiation factor 3 subunit L)
- ELOVL6 (ELOVL fatty acid elongase 6)
- ENOSF1 (enolase superfamily member 1)
- EREG (epiregulin)
- FAH (fumarylacetoacetate hydrolase)
- FAM30A (family with sequence similarity 30 member A)
- FCER1A (Fc epsilon receptor Ia)
- FHL2 (four and a half LIM domains 2)
- FKBP4 (FKBP prolyl isomerase 4)
- FNDC3B (fibronectin type III domain containing 3B)
- FOCAD (focadhesin)
- FRY (FRY microtubule binding protein)
- FXR1 (FMR1 autosomal homolog 1)
- GALNT11 (polypeptide N-acetylgalactosaminyltransferase 11)
- GSE1 (Gse1 coiled-coil protein)
- HGSNAT (heparan-alpha-glucosaminide N-acetyltransferase)
- HOXA10 (homeobox A10)
- IGFBP7 (insulin like growth factor binding protein 7)
- IL12RB2 (interleukin 12 receptor subunit beta 2)
- IMPACT (impact RWD domain protein)
- ISYNA1 (inositol-3-phosphate synthase 1)
- ITM2A (integral membrane protein 2A)
- KIT (KIT proto-oncogene, receptor tyrosine kinase)
- LDHB (lactate dehydrogenase B)
- LGALS1 (galectin 1)
- MAP3K5 (mitogen-activated protein kinase kinase kinase 5)
- MAP7 (microtubule associated protein 7)
- MAPKAPK3 (MAPK activated protein kinase 3)
- MDFIC (MyoD family inhibitor domain containing)
- MEST (mesoderm specific transcript)
- MGLL (monoglyceride lipase)
- MPPED2 (metallophosphoesterase domain containing 2)
- MTX2 (metaxin 2)
- NANS (N-acetylneuraminate synthase)
- NOTCH2 (notch receptor 2)
- PAM (peptidylglycine alpha-amidating monooxygenase)
- PARVB (parvin beta)
- PAWR (pro-apoptotic WT1 regulator)
- PBX1 (PBX homeobox 1)
- PDGFC (platelet derived growth factor C)
- PDLIM5 (PDZ and LIM domain 5)
- PHACTR2 (phosphatase and actin regulator 2)
- PIK3CB (phosphatidylinositol-4,5-bisphosphate 3-kinase catalytic subunit beta)
- PLAGL1 (PLAG1 like zinc finger 1)
- PLXNC1 (plexin C1)
- PPIE (peptidylprolyl isomerase E)
- PRSS21 (serine protease 21)
- PSTPIP2 (proline-serine-threonine phosphatase interacting protein 2)
- PTPN22 (protein tyrosine phosphatase non-receptor type 22)
- RAB32 (RAB32, member RAS oncogene family)
- RAB38 (RAB38, member RAS oncogene family)
- RAD50 (RAD50 double strand break repair protein)
- RAP1GDS1 (Rap1 GTPase-GDP dissociation stimulator 1)
- RARS1 (arginyl-tRNA synthetase 1)
- RIOX2 (ribosomal oxygenase 2)
- RP1-170O19.21
- SCRN1 (secernin 1)
- SERPINB1 (serpin family B member 1)
- SINHCAF (SIN3-HDAC complex associated factor)
- SLC27A2 (solute carrier family 27 member 2)
- SNX10 (sorting nexin 10)
- SPINK2 (serine peptidase inhibitor Kazal type 2)
- SSX2IP (SSX family member 2 interacting protein)
- TCEAL9 (transcription elongation factor A like 9)
- TES (testin LIM domain protein)
- VANGL1 (VANGL planar cell polarity protein 1)
- ZNF804A (zinc finger protein 804A)

Signature: Leukemia_Boag07_100genes_pre-BALLvCD34_DN
Supplementary Table S2b The top 200 probe sets differentially expressed in pre-B ALL  compared to CD34+ cells. Genes down-regulated in pre-B ALL  **The absolute fold-change in expression between the pre-B ALL and CD34+ specimens
